Organism: Mus musculus
Source: Mouse Genome Informatics, Mammalian Phenotype annotations of single-gene genotypes

Genes whose perturbation gives this phenotype (1):
- Unc79 (unc-79 homolog): Unc79<Lwt>/Unc79<+> PMID:20714347

Phenotype: abnormal saccharin consumption
anomaly in the amount of saccharin consumed in relation to other food
Identifier: MP:0002849
Parent terms: is a abnormal food intake
